# MAP4K1 (mitogen-activated protein kinase kinase kinase kinase 1)

Organism: Homo sapiens
Source: KEA3, PhosphoSitePlus 2021 library
Content: substrates from PhosphoSitePlus

Substrates (5):
- CARD11 (caspase recruitment domain family member 11)
- LCP2 (lymphocyte cytosolic protein 2)
- MAP3K11 (mitogen-activated protein kinase kinase kinase 11)
- MAP4K1 (mitogen-activated protein kinase kinase kinase kinase 1)
- PSMD2 (proteasome 26S subunit ubiquitin receptor, non-ATPase 2)
